Gene set: klf11
Organism: Homo sapiens
Source: Harmonizome dataset GeneRIF Biological Term Annotations
Set type: biological term
Association: gene-biological term associations from literature-supported statements describing functions of genes
Measurement: association by literature curation
Kruppel-like factor 11. The protein encoded by this gene is a zinc finger transcription factor that binds to SP1-like sequences in epsilon- and gamma-globin gene promoters. This binding inhibits cell growth and causes apoptosis. Defects in this gene are a cause of maturity-onset diabetes of the young type 7 (MODY7). Three transcript variants encoding two different isoforms have been found for this gene. [provided by RefSeq, Apr 2010] (NCBI Entrez Gene Database, 8462)

Genes (18):
- SIM1 (SIM bHLH transcription factor 1)
- TCF7L1 (transcription factor 7 like 1)
- PAEP (progestagen associated endometrial protein)
- STAT3 (signal transducer and activator of transcription 3)
- NXPH1 (neurexophilin 1)
- HOXD1 (homeobox D1)
- UCP1 (uncoupling protein 1)
- BCAN (brevican)
- KLF11 (KLF transcription factor 11)
- PGR (progesterone receptor)
- KLF15 (KLF transcription factor 15)
- KCTD8 (potassium channel tetramerization domain containing 8)
- POU4F1 (POU class 4 homeobox 1)
- INS (insulin)
- TGFB1 (transforming growth factor beta 1)
- PDX1 (pancreatic and duodenal homeobox 1)
- SP1 (Sp1 transcription factor)
- CAV1 (caveolin 1)
